Gene set: Mitral valve stenosis and aortic valve stenosis
Species: Homo sapiens
Database: Enrichr library PheWeb 2019
Set type: genes mapped to variants associated with a trait
Resource: http://pheweb.sph.umich.edu/

Genes (28):
- SGCG (sarcoglycan gamma)
- ZNF846 (zinc finger protein 846)
- MTRNR2L9 (MT-RNR2 like 9 (pseudogene))
- FBXL12 (F-box and leucine rich repeat protein 12)
- ZNF812P (zinc finger protein 812, pseudogene)
- NCCRP1 (NCCRP1, F-box associated domain containing)
- ATP10A (ATPase phospholipid transporting 10A (putative))
- LEF1 (lymphoid enhancer binding factor 1)
- SNX18 (sorting nexin 18)
- NEK7 (NIMA related kinase 7)
- TFEC (transcription factor EC)
- TES (testin LIM domain protein)
- LINC02873 (long independently transcribed non-coding RNA 2873)
- MCPH1 (microcephalin 1)
- MYH10 (myosin heavy chain 10)
- CAV2 (caveolin 2)
- ATP6V1G3 (ATPase H+ transporting V1 subunit G3)
- ACTR3B (actin related protein 3B)
- TSLIG3A (tRNA splicing ligase complex subunit 3A)
- DDC (dopa decarboxylase)
- CAV1 (caveolin 1)
- SLC24A4 (solute carrier family 24 member 4)
- ELK4 (ETS transcription factor ELK4)
- LURAP1L (leucine rich adaptor protein 1 like)
- CDH19 (cadherin 19)
- MARCKS (myristoylated alanine rich protein kinase C substrate)
- TJP1 (tight junction protein 1)
- RGS22 (regulator of G protein signaling 22)
